hydrolase activity, hydrolyzing N-glycosyl compounds
Dictyostelium discoideum, Gene Ontology annotations

Catalysis of the hydrolysis of any N-glycosyl bond.

Identifier: GO:0016799
Parent terms: is a hydrolase activity, acting on glycosyl bonds
Child terms with annotated genes: ADP-ribosylarginine-[protein] hydrolase activity (1); purine nucleosidase activity (3); DNA N-glycosylase activity (7); NADP+ nucleosidase activity (3); ribosylpyrimidine nucleosidase activity (2); NAD+ nucleosidase activity, cyclic ADP-ribose generating (1); cytokinin riboside 5'-monophosphate phosphoribohydrolase activity (1)
Aspect: molecular function
Evidence codes: IEA electronic annotation

Genes annotated directly (3):
- DDB_G0291478 (hypothetical protein): enables, IEA
- iunH (N-D-ribosylpurine ribohydrolase): enables, IEA
- uglA (uracil glycosylase): enables, IEA

Further genes annotated to more specific terms (13):
adprh, apnB, DDB_G0281309, DDB_G0283429, DDB_G0287321, DDB_G0288723, DDB_G0291083, DDB_G0291872, magA, MYH, ogg1, tirA, uglB
